# Red cells, Brain

Organism: Mus musculus
Source: singleCellBase
Tissue: Brain

Markers, PMID 31043743 (1):
- Hbb-bs (hemoglobin, beta adult s chain)

Markers, PMID 31043743 (1):
- Hbb-bs (hemoglobin, beta adult s chain)

Subtypes: Red blood cells
Papers: Childhood cerebellar tumours mirror conserved fetal transcriptional programs
